cell activation involved in immune response
Canis lupus familiaris, Gene Ontology annotations

A change in the morphology or behavior of a cell resulting from exposure to an activating factor such as a cellular or soluble ligand, leading to the initiation or perpetuation of an immune response.

Identifier: GO:0002263
Parent terms: is a cell activation; is a immune effector process; part of immune response
Child terms with annotated genes: endothelial cell activation involved in immune response (1); astrocyte activation involved in immune response (1); leukocyte activation involved in immune response (85)
Aspect: biological process
Evidence codes: IEA electronic annotation

Genes annotated directly (1):
- GBF1 (golgi brefeldin A resistant guanine nucleotide exchange factor 1): involved in, IEA

Further genes annotated to more specific terms (87):
HMGB1 O97945 NOTCH2 CORO1A IL6 NMI GATA3 LFNG EOMES SYK KIT A0A8I3Q4C9 SNAP23 DNASE1 ENTPD7 ST3GAL1 STXBP3 PLXNA1 TYROBP IFI35 DOCK11 SLC18A2 NR4A3 NFKBIZ TNFSF18
HAVCR2 CD180 SLAMF1 CD74 LOC100683045 SEMA4A TMEM98 TBX21 GPR183 CX3CR1 SANBR MTOR SBNO2 GNAI1 IL2 TCIM DNASE1L3 SEMA6D DYSF LOC611406 DOCK2 TREM2 F2RL1 LOC100683567 C17orf99
CD40LG P81255 EXOSC6 PTK2B IFNA5 LY9 RAB44 GRP ANXA3 FCER1G A0A8I3Q0X8 PSEN1 DOCK10 CCL3 ITGAL PLCG2 STX11 SPI1 PYCARD GPR15LG MEN1 SCN11A IL21 STAT4 CD244
KMT2A CD19 GNAQ GAPT KARS1 BATF TNF STXBP2 LOC100686162 IFNG LBP LOC119876809
